SMARCE1 (Homo sapiens): relations recorded in curated interaction databases

SMARCE1 interacts with ACTA1 (HPRD) [PMID 11780067]; ACTB (BioGRID/HPRD) [PMID 9845365, 11078522, 18809673, 35271311, 35831314]; ACTC1 (BioGRID) [PMID 30890647]; ACTG1 (BioGRID) [PMID 35271311, 35831314]; ACTL6A (IntAct/BioGRID/HPRD) [PMID 9845365, 11078522, 11734557, 11780067, 12837248, 18809673 and 6 more]; AMOTL2 (IntAct/BioGRID) [PMID 25416956, 32296183]; ANAPC10 (HPRD) [PMID 16055720]; APBB1 (HPRD) [PMID 16055720]; AR (BioGRID) [PMID 15743818, 16051670, 18559499, 28611094, 33640491, 35785414]; ARC (HPRD) [PMID 11780067]; ARHGEF19 (IntAct/BioGRID) [PMID 32203420]; ARHGEF25 (BioGRID) [PMID 32203420]; ARID1A (IntAct/BioGRID/HPRD) [PMID 11780067, 12837248, 16055720, 16940996, 18809673, 19650111 and 10 more]; ARID1B (IntAct/BioGRID) [PMID 20305087, 22939629, 24981860, 26186194, 26344197, 28514442 and 3 more]; ARID2 (IntAct/DIP/BioGRID/HPRD) [PMID 15985610, 18809673, 20130577, 20305087, 24981860, 26186194 and 3 more]; BANF1 (BioGRID) [PMID 19759913]; BAZ1B (BioGRID/HPRD) [PMID 12837248, 35831314]; BCL7A (IntAct/BioGRID) [PMID 24981860, 28514442, 33961781, 35271311]; BCL7B (IntAct/BioGRID) [PMID 24981860, 26186194, 28514442, 33961781]; BCL7C (IntAct/BioGRID) [PMID 18809673, 24981860, 26344197, 28514442, 33961781]; BICRA (BioGRID) [PMID 24981860]; BIRC3 (BioGRID) [PMID 30948266]; BRAP (IntAct/BioGRID) [PMID 25820252]; BRD2 (BioGRID) [PMID 30554943, 31753913]; BRD3 (BioGRID) [PMID 30554943].
SMARCE1 interacts with BRD4 (BioGRID) [PMID 32416067, 35987950]; BRD7 (IntAct/DIP/BioGRID) [PMID 18809673, 20130577, 20305087, 24981860, 26186194, 28514442 and 4 more]; BRD9 (BioGRID) [PMID 24981860]; BRMS1 (IntAct/BioGRID/HPRD) [PMID 16919237, 25416956]; CALM1 (IntAct/DIP) [PMID 19164553]; CALM2 (IntAct/DIP) [PMID 19164553]; CALM3 (IntAct/DIP) [PMID 19164553]; CAND1 (IntAct/BioGRID) [PMID 21145461]; CARM1 (BioGRID) [PMID 14729568, 35831314]; CBX3 (BioGRID) [PMID 34079125]; CCDC136 (IntAct/BioGRID) [PMID 25416956, 32296183]; CCDC172 (IntAct/BioGRID) [PMID 25416956, 31515488]; CCDC183 (IntAct/BioGRID) [PMID 32296183]; CCHCR1 (IntAct/BioGRID) [PMID 30886144, 32296183]; CCNF (BioGRID) [PMID 36114006]; CCT2 (HPRD) [PMID 16055720]; CCT4 (HPRD) [PMID 16055720]; CCT7 (HPRD) [PMID 16055720]; CDC5L (IntAct) [PMID 20467437]; CDCA5 (BioGRID) [PMID 31010829]; CDR2 (IntAct/BioGRID) [PMID 25416956, 32296183]; CEP170 (IntAct) [PMID 30886144]; CEP170P1 (IntAct/BioGRID) [PMID 25416956]; CEP63 (IntAct/BioGRID) [PMID 21516116, 25416956, 32296183]; CEP70 (IntAct/BioGRID) [PMID 25416956, 32296183].
SMARCE1 interacts with CEP76 (BioGRID) [PMID 23443559]; CHAF1A (BioGRID/HPRD) [PMID 12837248, 35831314]; CHD3 (BioGRID) [PMID 28977666]; CHD4 (BioGRID) [PMID 11003653, 28977666, 35831314]; CHD7 (IntAct/DIP/BioGRID) [PMID 20130577, 21532573]; CHMP4B (BioGRID) [PMID 31586073]; CPSF7 (HPRD) [PMID 16055720]; CUL3 (IntAct/BioGRID) [PMID 21145461]; CYSRT1 (IntAct/BioGRID) [PMID 32296183]; DAZAP1 (HPRD) [PMID 16055720]; DDIT3 (BioGRID) [PMID 30962207]; DISC1 (BIND/IntAct/BioGRID) [PMID 14623284, 17043677, 31413325, 32296183]; DLD (IntAct/BioGRID) [PMID 29128334]; DOT1L (BioGRID) [PMID 35850772]; DPF1 (IntAct/BioGRID) [PMID 22939629, 24981860, 26186194, 28514442, 33961781, 35271311]; DPF2 (IntAct/BioGRID) [PMID 18809673, 20305087, 24981860, 26186194, 26344197, 28514442 and 3 more]; DPF3 (IntAct/BioGRID) [PMID 18765789, 24981860, 26186194, 28514442, 33961781, 35945219]; E2F4 (BioGRID) [PMID 35253629]; EFTUD2 (BioGRID) [PMID 28515276]; ENO1 (BioGRID) [PMID 22658674]; EP300 (BioGRID) [PMID 30110629]; EPS8 (IntAct/BioGRID) [PMID 25416956]; ERG (IntAct/BioGRID) [PMID 35140242, 35914814]; ESR1 (IntAct/BioGRID/HPRD) [PMID 12145209, 16538531, 17363140, 23403292, 31527615]; ESR2 (BioGRID/HPRD) [PMID 12145209, 29509190].
SMARCE1 interacts with ETS1 (IntAct/BioGRID) [PMID 35140242]; ETS2 (HPRD) [PMID 12637547]; EWSR1 (BioGRID/HPRD) [PMID 16055720, 24999758]; EXOC4 (IntAct/BioGRID) [PMID 32296183]; EXOC7 (IntAct/BioGRID) [PMID 25416956]; FAM217B (IntAct/BioGRID) [PMID 32296183]; FLI1 (BioGRID) [PMID 30962207]; FOS (IntAct/BioGRID) [PMID 25609649, 35140242]; FOXC1 (BioGRID) [PMID 34551306]; FOXN1 (IntAct/BioGRID) [PMID 25609649]; FSD2 (IntAct/BioGRID) [PMID 32296183]; GAS7 (HPRD) [PMID 16055720]; GATA1 (BioGRID) [PMID 11018012]; GATA2 (IntAct/BioGRID) [PMID 35140242]; GATA4 (BioGRID) [PMID 35182466]; GATAD2B (BioGRID) [PMID 35831314]; GLRA1 (IntAct) [PMID 12917342]; GMIP (BioGRID) [PMID 32203420]; GOLGA2 (IntAct/BioGRID) [PMID 25416956, 32296183]; GOLGA6L9 (IntAct/BioGRID) [PMID 32296183]; GRB14 (BIND) [PMID 14623284]; GRIPAP1 (IntAct/BioGRID) [PMID 32296183]; GTF2A1 (HPRD) [PMID 11780067]; GTF2B (HPRD) [PMID 11780067]; GTF2E1 (HPRD) [PMID 11780067].
SMARCE1 interacts with GTF2E2 (HPRD) [PMID 11780067]; GTF2F1 (HPRD) [PMID 11780067]; GTF2H4 (HPRD) [PMID 11780067]; H2AX (BioGRID) [PMID 28242625]; H2AZ1 (BioGRID) [PMID 28242625, 35271311]; H2BC10 (BioGRID) [PMID 34079125]; H2BC21 (BioGRID) [PMID 35271311]; H2BC4 (BioGRID) [PMID 34079125]; H2BC6 (BioGRID) [PMID 34079125]; H2BC7 (BioGRID) [PMID 34079125]; H2BC8 (BioGRID) [PMID 34079125]; H3-3A (BioGRID) [PMID 36089195]; H3-3B (BioGRID) [PMID 36089195]; H3C1 (BioGRID) [PMID 26527279, 36089195]; H3C10 (BioGRID) [PMID 26527279, 36089195]; H3C11 (BioGRID) [PMID 26527279, 36089195]; H3C12 (BioGRID) [PMID 26527279, 36089195]; H3C2 (BioGRID) [PMID 26527279, 36089195]; H3C3 (BioGRID) [PMID 26527279, 36089195]; H3C4 (BioGRID) [PMID 26527279, 36089195]; H3C6 (BioGRID) [PMID 26527279, 36089195]; H3C7 (BioGRID) [PMID 26527279, 36089195]; H3C8 (BioGRID) [PMID 26527279, 36089195]; H4C1 (BioGRID) [PMID 30804502]; H4C11 (BioGRID) [PMID 30804502].
SMARCE1 interacts with H4C12 (BioGRID) [PMID 30804502]; H4C13 (BioGRID) [PMID 30804502]; H4C14 (BioGRID) [PMID 30804502]; H4C15 (BioGRID) [PMID 30804502]; H4C16 (BioGRID) [PMID 30804502]; H4C2 (BioGRID) [PMID 30804502]; H4C3 (BioGRID) [PMID 30804502]; H4C4 (BioGRID) [PMID 30804502]; H4C5 (BioGRID) [PMID 30804502]; H4C6 (BioGRID) [PMID 30804502]; H4C8 (BioGRID) [PMID 30804502]; H4C9 (BioGRID) [PMID 30804502]; HAUS2 (BioGRID) [PMID 23443559]; HDAC1 (IntAct/BioGRID) [PMID 12192000, 35271311, 35831314]; HDAC2 (IntAct/BioGRID/HPRD) [PMID 12192000, 15696166, 35271311, 35831314]; HDGFL2 (BioGRID) [PMID 33961781]; HDLBP (BioGRID) [PMID 36244648]; HEXIM1 (BioGRID) [PMID 29845934]; HMGA1 (BioGRID) [PMID 35271311]; HMGB1 (BioGRID) [PMID 22939629]; HMGN5 (BioGRID) [PMID 35271311]; HMGXB4 (BioGRID) [PMID 22939629]; HNF4A (BIND/IntAct/BioGRID) [PMID 14988562, 35140242]; HNRNPC (BioGRID) [PMID 35831314]; HNRNPD (BioGRID) [PMID 26318153].
SMARCE1 interacts with HSPA8 (BioGRID) [PMID 32687490]; HUNK (IntAct) [PMID 35914814]; IFITM3 (HPRD) [PMID 16055720]; IFT74 (IntAct/BioGRID) [PMID 32296183]; IFT88 (IntAct/BioGRID) [PMID 32296183]; IKZF1 (BioGRID) [PMID 11003653]; ING5 (IntAct/BioGRID) [PMID 25416956]; ITCH (BioGRID/HPRD) [PMID 16055720]; JAKMIP2 (IntAct/BioGRID) [PMID 25416956]; JUN (IntAct/BioGRID) [PMID 25609649]; KIF14 (BioGRID) [PMID 31586073]; KIFC3 (IntAct/BioGRID) [PMID 21516116, 25416956]; KLF1 (BioGRID) [PMID 11018012]; KLF5 (IntAct/BioGRID) [PMID 35140242]; KPNA1 (BioGRID) [PMID 33961781]; KPNA2 (BioGRID) [PMID 35271311]; KPNA4 (BioGRID) [PMID 35271311]; KPNA5 (IntAct) [PMID 22810585]; KPNB1 (BioGRID) [PMID 35271311]; KRT14 (IntAct/BioGRID) [PMID 32296183]; KRT15 (IntAct/BioGRID) [PMID 25416956]; KRT16 (IntAct/BioGRID) [PMID 32296183]; KRT19 (IntAct/BioGRID) [PMID 32296183, 34079125]; KRT27 (IntAct/BioGRID) [PMID 32296183]; KRT31 (IntAct/BioGRID) [PMID 25416956, 32296183].
SMARCE1 interacts with KRT34 (IntAct/BioGRID) [PMID 32296183]; KRT35 (IntAct/BioGRID) [PMID 32296183]; KRT37 (IntAct/BioGRID) [PMID 32296183]; KRT39 (IntAct/BioGRID) [PMID 32296183]; KRT40 (IntAct/BioGRID) [PMID 25416956, 32296183]; KRTAP1-1 (IntAct/BioGRID) [PMID 32296183]; KRTAP10-8 (IntAct/BioGRID) [PMID 32296183]; KRTAP10-9 (IntAct/BioGRID) [PMID 25416956]; KRTAP6-3 (BioGRID) [PMID 32296183]; LBX1 (HPRD) [PMID 11078522]; LHX2 (IntAct/BioGRID) [PMID 35140242]; LIN28A (IntAct) [PMID 34816099]; MACROH2A1 (BioGRID) [PMID 28242625]; MAPRE1 (BioGRID) [PMID 34079125]; MBD2 (BioGRID) [PMID 35831314]; MBD3 (BioGRID) [PMID 35831314]; MDC1 (IntAct/BioGRID) [PMID 29656893]; MDM2 (BioGRID) [PMID 24583282]; MECOM (BioGRID) [PMID 23858473]; MECP2 (BioGRID/HPRD) [PMID 15696166]; MED1 (HPRD) [PMID 11780067]; MED21 (HPRD) [PMID 11780067]; MED4 (IntAct/BioGRID) [PMID 25416956]; MEF2C (IntAct) [PMID 31413325]; MEN1 (BioGRID) [PMID 35850772].
SMARCE1 interacts with MEOX2 (IntAct/BioGRID) [PMID 25416956, 32296183]; MEPCE (BioGRID) [PMID 29845934]; MIPOL1 (IntAct/BioGRID) [PMID 25416956, 32296183]; MLLT1 (BioGRID) [PMID 35831314]; MOB3C (BioGRID) [PMID 37536630]; MOV10 (BioGRID) [PMID 22658674]; MRFAP1L1 (IntAct/BioGRID) [PMID 25416956]; MTA2 (BioGRID) [PMID 35831314]; MTUS2 (IntAct/BioGRID) [PMID 25416956, 32296183]; MYC (BioGRID) [PMID 30415952, 35013218]; MYCN (BioGRID) [PMID 35013218]; MYOD1 (IntAct/BioGRID) [PMID 35140242]; NAA40 (BioGRID) [PMID 33916271]; NBPF22P (BioGRID) [PMID 25416956]; NCOA1 (BioGRID/HPRD) [PMID 12145209, 16538531, 17363140]; NCOA2 (HPRD) [PMID 12145209]; NCOA3 (HPRD) [PMID 12145209]; NCOR1 (BioGRID) [PMID 22939629]; NFATC1 (BioGRID) [PMID 27637333]; NFATC2 (BioGRID) [PMID 27637333]; NFIX (IntAct/BioGRID) [PMID 35140242]; NOTCH2NLA (IntAct/BioGRID) [PMID 25416956]; NR0B2 (BioGRID) [PMID 15314177]; NR3C1 (BioGRID/HPRD) [PMID 12917342, 31182584]; NR4A1 (BioGRID) [PMID 19321449, 33087562].
SMARCE1 interacts with NUCKS1 (BioGRID) [PMID 35271311]; NUMA1 (BioGRID) [PMID 35271311]; NUP153 (IntAct/BioGRID) [PMID 26496610]; NUP35 (BioGRID) [PMID 32344865]; NUP43 (BioGRID) [PMID 26912792]; NUP62 (IntAct/BioGRID) [PMID 25416956]; NXF1 (BioGRID) [PMID 22658674]; OGT (BioGRID) [PMID 32994395]; OIP5 (IntAct/BioGRID) [PMID 32296183]; PABPC1 (HPRD) [PMID 16055720]; PARP1 (DIP/BioGRID) [PMID 20130577, 34079125]; PAX6 (IntAct/BioGRID) [PMID 35140242]; PBRM1 (IntAct/DIP/BioGRID/HPRD) [PMID 11078522, 11780067, 15985610, 19650111, 20130577, 24981860 and 5 more]; PDCD6 (BioGRID) [PMID 27716508]; PGR (BioGRID) [PMID 19609353]; PHF10 (IntAct/BioGRID) [PMID 20305087, 22939629, 24981860, 26186194, 28514442, 33961781 and 2 more]; PLEKHA4 (BioGRID) [PMID 31091453]; PRKN (BioGRID) [PMID 35256949]; PRMT5 (BioGRID) [PMID 14559996, 35831314]; PRPF40A (BioGRID/HPRD) [PMID 16055720, 35831314]; PSMC6 (IntAct/BioGRID) [PMID 32296183]; RAF1 (IntAct/BioGRID) [PMID 36244648, 37045861]; RALBP1 (IntAct/BioGRID) [PMID 25416956, 32296183]; RAN (BioGRID) [PMID 35271311]; RAPGEF3 (HPRD) [PMID 16055720].
SMARCE1 interacts with RARB (BioGRID) [PMID 17363140]; RBBP4 (BioGRID) [PMID 35831314]; RBBP5 (BioGRID) [PMID 22939629]; RBM14 (BioGRID) [PMID 35271311]; RBPJ (BioGRID) [PMID 36129980]; RCOR1 (IntAct/BioGRID/HPRD) [PMID 12192000]; RECQL4 (BioGRID) [PMID 29229926]; RELB (IntAct/DIP/BioGRID/HPRD) [PMID 14743216]; REST (IntAct/BioGRID) [PMID 12192000]; RINT1 (IntAct/BioGRID) [PMID 25416956]; RNF2 (BioGRID) [PMID 24457600]; RSPH1 (IntAct) [PMID 35914814]; SCYL1 (BioGRID) [PMID 35831314]; SF1 (HPRD) [PMID 16055720]; SF3A1 (HPRD) [PMID 16055720]; SF3A2 (HPRD) [PMID 16055720]; SF3B1 (HPRD) [PMID 16055720]; SF3B3 (HPRD) [PMID 16055720]; SF3B4 (HPRD) [PMID 16055720]; SIN3A (BioGRID/HPRD) [PMID 14559996, 15696166, 35831314]; SIN3B (BioGRID) [PMID 14559996]; SMAD1 (BIND/IntAct/BioGRID/HPRD) [PMID 15231748]; SMARCA2 (IntAct/BioGRID/HPRD) [PMID 8895581, 11078522, 12837248, 14559996, 15696166, 20305087 and 10 more]; SMARCA4 (IntAct/DIP/BioGRID/HPRD) [PMID 8895581, 9845365, 11003653, 11078522, 11734557, 11780067 and 25 more]; SMARCAD1 (BioGRID) [PMID 21549307].
SMARCE1 interacts with SMARCB1 (IntAct/DIP/BioGRID/HPRD) [PMID 8895581, 9845365, 11078522, 11734557, 11780067, 12637547 and 18 more]; SMARCC1 (IntAct/DIP/BioGRID/HPRD) [PMID 9845365, 11078522, 11734557, 11780067, 12837248, 15696166 and 18 more]; SMARCC2 (IntAct/DIP/BioGRID/HPRD) [PMID 9845365, 11078522, 11734557, 11780067, 12837248, 16055720 and 16 more]; SMARCD1 (IntAct/DIP/BioGRID/HPRD) [PMID 11078522, 11734557, 11780067, 12837248, 16199878, 18809673 and 12 more]; SMARCD2 (IntAct/BioGRID) [PMID 11780067, 20305087, 22939629, 24981860, 26186194, 26344197 and 4 more]; SMARCD3 (IntAct/DIP/BioGRID) [PMID 18765789, 20130577, 20305087, 22939629, 24981860, 26186194 and 4 more]; SNIP1 (BioGRID) [PMID 35945219]; SNW1 (IntAct) [PMID 20467437]; SOX17 (IntAct/BioGRID) [PMID 35140242]; SOX2 (IntAct/BioGRID) [PMID 28794006, 35140242]; SP7 (IntAct/BioGRID) [PMID 35140242]; SPAG5 (IntAct/BioGRID) [PMID 25416956]; SPART (HPRD) [PMID 16055720]; SPG11 (IntAct); SRC (HPRD) [PMID 12145209]; SS18 (IntAct/BioGRID/HPRD) [PMID 11734557, 24981860, 26186194, 26344197, 28514442, 33961781 and 1 more]; SS18L1 (IntAct/BioGRID) [PMID 24981860, 26186194, 28514442, 33961781]; SS18L2 (BioGRID) [PMID 33961781]; SSX2 (BioGRID) [PMID 24981860, 26186194, 26344197, 28514442, 33961781, 35271311]; SSX2B (BioGRID) [PMID 24981860, 26186194, 26344197, 28514442, 33961781, 35271311]; STAT2 (BioGRID) [PMID 12244326]; STK11IP (BioGRID) [PMID 24981860]; STX11 (IntAct/BioGRID) [PMID 25416956]; SUPT16H (BioGRID/HPRD) [PMID 12837248, 35831314]; SYCE1 (IntAct/BioGRID) [PMID 25416956].
SMARCE1 interacts with TAF1 (HPRD) [PMID 11780067]; TCF4 (IntAct/BioGRID) [PMID 25609649]; TERT (IntAct/DIP) [PMID 19571879]; TEX12 (IntAct/BioGRID) [PMID 32296183]; TEX13B (BioGRID) [PMID 33961781]; TFAP4 (BioGRID) [PMID 19505873]; TFE3 (BioGRID) [PMID 11018012]; TFIP11 (IntAct/BioGRID) [PMID 25416956, 31515488, 32296183]; TGOLN2 (BioGRID) [PMID 35696571]; TIAM1 (IntAct) [PMID 35914814]; TIPARP (BioGRID) [PMID 35439318]; TNIK (IntAct/BioGRID) [PMID 17043677, 31413325]; TOP2B (BioGRID/HPRD) [PMID 12837248, 22939629, 35831314]; TP53BP1 (IntAct/BioGRID) [PMID 29656893]; TRIM28 (BioGRID) [PMID 29955894, 32068487]; TRIM33 (IntAct) [PMID 20603019]; TRIM54 (IntAct/BioGRID) [PMID 25416956, 32296183]; TRIM67 (BioGRID) [PMID 36215168]; TRIP10 (IntAct/BioGRID) [PMID 25416956, 32296183]; TRIP12 (BioGRID) [PMID 20829358]; TUBB (HPRD) [PMID 11780067]; TXLNA (IntAct/BioGRID) [PMID 25416956]; UBAP2 (HPRD) [PMID 16055720]; UBAP2L (HPRD) [PMID 16055720]; USHBP1 (IntAct/BioGRID) [PMID 25416956].
SMARCE1 interacts with VDR (HPRD) [PMID 12837248]; VPS52 (IntAct/BioGRID) [PMID 32296183]; WBP4 (HPRD) [PMID 16055720]; WDR76 (BioGRID) [PMID 31353912]; WWOX (BioGRID) [PMID 24550385]; WWP2 (BioGRID) [PMID 31048545]; XPO1 (BioGRID) [PMID 26673895]; YAP1 (BioGRID) [PMID 30472188]; ZMIZ2 (BioGRID) [PMID 16051670]; ZNF787 (BioGRID) [PMID 33961781]; ZRANB1 (BioGRID) [PMID 35944360].
SMARCE1 is in a complex with ACTB (IntAct/CORUM) [PMID 9843504, 9845365, 10884406, 11073988, 11078522, 11790558 and 8 more]; ACTG1 (CORUM) [PMID 11078522]; ACTL6A (IntAct/CORUM) [PMID 8895581, 9710619, 9843504, 9845365, 10884406, 10943845 and 17 more]; ACTL6B (IntAct/CORUM) [PMID 9843504, 9845365, 10884406, 11073988, 11078522, 11790558 and 6 more]; ARID1A (IntAct/CORUM) [PMID 8895581, 9843504, 9845365, 10884406, 10943845, 11073988 and 15 more]; ARID1B (IntAct/CORUM) [PMID 9843504, 9845365, 10884406, 11073988, 11078522, 11790558 and 7 more]; ARID2 (IntAct/CORUM) [PMID 8895581, 9843504, 9845365, 10884406, 11073988, 11078522 and 8 more]; BAZ1B (CORUM) [PMID 12837248]; BCL7A (IntAct) [PMID 9843504, 9845365, 10884406, 11073988, 11790558, 12620226 and 4 more]; BCL7B (IntAct) [PMID 9843504, 9845365, 10884406, 11073988, 11790558, 12620226 and 4 more]; BCL7C (IntAct) [PMID 9843504, 9845365, 10884406, 11073988, 11790558, 12620226 and 4 more]; BRCA1 (CORUM) [PMID 10943845]; BRD7 (IntAct/CORUM) [PMID 9843504, 9845365, 10884406, 11073988, 11790558, 12620226 and 5 more]; CARM1 (CORUM) [PMID 14729568]; CCNC (CORUM) [PMID 9710619]; CDK8 (CORUM) [PMID 9710619]; CHAF1A (CORUM) [PMID 12837248]; CHD4 (CORUM) [PMID 16217013]; DPF1 (IntAct) [PMID 9843504, 9845365, 10884406, 11073988, 11790558, 12620226 and 5 more]; DPF2 (IntAct/CORUM) [PMID 9843504, 9845365, 10884406, 11073988, 11790558, 12620226 and 5 more]; DPF3 (IntAct) [PMID 9843504, 9845365, 10884406, 11073988, 11790558, 12620226 and 5 more]; GATAD2B (CORUM) [PMID 16217013]; HDAC1 (CORUM) [PMID 11238380, 15696166, 16217013]; HDAC2 (CORUM) [PMID 11238380, 14559996, 16217013]; HNRNPC (CORUM) [PMID 16217013].
SMARCE1 is in a complex with MBD2 (CORUM) [PMID 16217013]; MBD3 (CORUM) [PMID 16217013]; MECP2 (CORUM) [PMID 15696166]; MED21 (CORUM) [PMID 9710619]; MLLT1 (CORUM) [PMID 12665591]; MTA2 (CORUM) [PMID 16217013]; PAG1 (CORUM) [PMID 21447565]; PBRM1 (IntAct/CORUM) [PMID 8895581, 9843504, 9845365, 10884406, 11073988, 11078522 and 8 more]; PHF10 (IntAct/CORUM) [PMID 9843504, 9845365, 10884406, 11073988, 11790558, 12620226 and 6 more]; PRMT5 (CORUM) [PMID 11238380, 14559996, 21447565]; RBBP4 (CORUM) [PMID 11238380, 16217013]; SCYL1 (CORUM) [PMID 14729568]; SIN3A (CORUM) [PMID 11238380, 14559996, 15696166]; SMARCA2 (IntAct/CORUM) [PMID 8895581, 9843504, 9845365, 10884406, 10943845, 11073988 and 14 more]; SMARCA4 (IntAct/CORUM) [PMID 8895581, 9843504, 9845365, 10884406, 10943845, 11073988 and 17 more]; SMARCB1 (IntAct/CORUM) [PMID 8895581, 9710619, 9843504, 9845365, 10884406, 10943845 and 17 more]; SMARCC1 (IntAct/CORUM) [PMID 8895581, 9710619, 9843504, 9845365, 10884406, 10943845 and 18 more]; SMARCC2 (IntAct/CORUM) [PMID 8895581, 9710619, 9843504, 9845365, 10884406, 10943845 and 18 more]; SMARCD1 (IntAct/CORUM) [PMID 8895581, 9710619, 9843504, 9845365, 10884406, 11073988 and 16 more]; SMARCD2 (IntAct/CORUM) [PMID 9843504, 9845365, 10884406, 10943845, 11073988, 11238380 and 11 more]; SMARCD3 (IntAct/CORUM) [PMID 9843504, 9845365, 10884406, 11073988, 11238380, 11790558 and 6 more]; SUPT16H (CORUM) [PMID 12837248]; TOP2B (CORUM) [PMID 12837248]; VDR (CORUM) [PMID 12837248].